Organism: Xenopus tropicalis
Source: Alliance of Genome Resources disease annotations
Evidence codes: IEA electronic annotation

Associated genes (1):
- grm8l (glutamate receptor, metabotropic 8 like): implicated via orthology, IEA based on GRM6 (Hsa), Grm6 (Mmu)

Disease: congenital stationary night blindness 1B
A congenital stationary night blindness characterized by autosomal recessive inheritance that has material basis in mutation in the GRM6 gene on chromosome 5q35.
Identifier: DOID:0110865
Synonyms: congenital stationary night blindness 1B autosomal recessive; congenital stationary night blindness, type 1B; CSNB1B
Parent terms: is a congenital stationary night blindness; is a autosomal recessive disease
